Heart - Atrial Appendage Male 20-29
Homo sapiens, Enrichr library GTEx Tissues V8 2023

Set type: genes expressed above or below average in a tissue or tissue sample
Resource: https://gtexportal.org/home/

Up-regulated or higher (100):
- NMRK2 (nicotinamide riboside kinase 2)
- MYBPC3 (myosin binding protein C3)
- MYL4 (myosin light chain 4)
- IGSF5 (immunoglobulin superfamily member 5)
- RD3L (RD3 like)
- NTN1 (netrin 1)
- EIF1AY (eukaryotic translation initiation factor 1A Y-linked)
- SCN5A (sodium voltage-gated channel alpha subunit 5)
- TMEM182 (transmembrane protein 182)
- MYH6 (myosin heavy chain 6)
- RYR2 (ryanodine receptor 2)
- PKP2 (plakophilin 2)
- RBPMS2 (RNA binding protein, mRNA processing factor 2)
- KLHL31 (kelch like family member 31)
- TRIM55 (tripartite motif containing 55)
- OTOGL (otogelin like)
- PDHA1 (pyruvate dehydrogenase E1 subunit alpha 1)
- FABP3 (fatty acid binding protein 3)
- HCN4 (hyperpolarization activated cyclic nucleotide gated potassium channel 4)
- PXDNL (peroxidasin like)
- MYBPHL (myosin binding protein H like)
- TECRL (trans-2,3-enoyl-CoA reductase like)
- KCNIP2 (potassium voltage-gated channel interacting protein 2)
- DKK3 (dickkopf Wnt signaling pathway inhibitor 3)
- CORIN (corin, serine peptidase)
- CSRP3 (cysteine and glycine rich protein 3)
- PLA2G5 (phospholipase A2 group V)
- HSPB3 (heat shock protein family B (small) member 3)
- SBK2 (SH3 domain binding kinase family member 2)
- CRIP2 (cysteine rich protein 2)
- GJA3 (gap junction protein alpha 3)
- FITM2 (fat storage inducing transmembrane protein 2)
- LMOD2 (leiomodin 2)
- HHATL (hedgehog acyltransferase like)
- ADGRD1 (adhesion G protein-coupled receptor D1)
- NES (nestin)
- CLGN (calmegin)
- DHRS9 (dehydrogenase/reductase 9)
- TNNT2 (troponin T2, cardiac type)
- GRXCR2 (glutaredoxin and cysteine rich domain containing 2)
- MYZAP (myocardial zonula adherens protein)
- DAND5 (DAN domain BMP antagonist family member 5)
- C6 (complement C6)
- MYLK3 (myosin light chain kinase 3)
- SBK3 (SH3 domain binding kinase family member 3)
- SMPX (small muscle protein X-linked)
- ITGB1BP2 (integrin subunit beta 1 binding protein 2)
- SLC4A3 (solute carrier family 4 member 3)
- BMP10 (bone morphogenetic protein 10)
- XIRP1 (xin actin binding repeat containing 1)
- NKX2-5 (NK2 homeobox 5)
- RABGAP1L (RAB GTPase activating protein 1 like)
- CASQ2 (calsequestrin 2)
- ANKRD1 (ankyrin repeat domain 1)
- MDH1 (malate dehydrogenase 1)
- TMT1B (thiol methyltransferase 1B)
- RILPL1 (Rab interacting lysosomal protein like 1)
- GATA4 (GATA binding protein 4)
- CCDC141 (coiled-coil domain containing 141)
- CHRNE (cholinergic receptor nicotinic epsilon subunit)
- ALPK2 (alpha kinase 2)
- PRKAG2 (protein kinase AMP-activated non-catalytic subunit gamma 2)
- MYOZ2 (myozenin 2)
- ATP2A2 (ATPase sarcoplasmic/endoplasmic reticulum Ca2+ transporting 2)
- LPAR3 (lysophosphatidic acid receptor 3)
- ADAMTS7 (ADAM metallopeptidase with thrombospondin type 1 motif 7)
- IDH3A (isocitrate dehydrogenase (NAD(+)) 3 catalytic subunit alpha)
- DHRS7C (dehydrogenase/reductase 7C)
- NRTN (neurturin)
- MGAT5 (alpha-1,6-mannosylglycoprotein 6-beta-N-acetylglucosaminyltransferase)
- LAPTM4B (lysosomal protein transmembrane 4 beta)
- PLCXD3 (phosphatidylinositol specific phospholipase C X domain containing 3)
- OR10P1 (olfactory receptor family 10 subfamily P member 1)
- BCO2 (beta-carotene oxygenase 2)
- VWDE (von Willebrand factor D and EGF domains)
- SLC8A1 (solute carrier family 8 member A1)
- CIB2 (calcium and integrin binding family member 2)
- POPDC2 (popeye domain cAMP effector 2)
- CYCS (cytochrome c, somatic)
- EIF1B (eukaryotic translation initiation factor 1B)
- TBX20 (T-box transcription factor 20)
- C1orf105 (chromosome 1 open reading frame 105)
- RBM20 (RNA binding motif protein 20)
- PAM (peptidylglycine alpha-amidating monooxygenase)
- GJD2 (gap junction protein delta 2)
- NEBL (nebulette)
- MT1HL1 (metallothionein 1H like 1)
- CYSLTR2 (cysteinyl leukotriene receptor 2)
- MYL7 (myosin light chain 7)
- UQCRB (ubiquinol-cytochrome c reductase binding protein)
- SYNPO2L (synaptopodin 2 like)
- ACTC1 (actin alpha cardiac muscle 1)
- NPPA (natriuretic peptide A)
- SHD (Src homology 2 domain containing transforming protein D)
- MTUS2 (microtubule associated scaffold protein 2)
- NDUFAB1 (NADH:ubiquinone oxidoreductase subunit AB1)
- TBX5 (T-box transcription factor 5)
- CSDC2 (cold shock domain containing C2)
- LRRC10 (leucine rich repeat containing 10)
- ASPG (asparaginase)
